Endocrine cell, Embryonic stem cell
Homo sapiens, CellMarker 2.0

Cell Ontology: CL:0000163
Papers: Cell-surface markers for the isolation of pancreatic cell types derived from human embryonic stem cells. Nature biotechnology 2011 (PMID 21804561)
Tissue: Embryonic stem cell
Condition: normal

Marker genes (2):
- CDCP1 (CUB domain containing protein 1): reported as CD318; experiment (PMID 21804561)
- CD200 (CD200 molecule): experiment (PMID 21804561)
